calcium-dependent protein serine/threonine phosphatase regulator activity
Drosophila melanogaster, Gene Ontology annotations

Binds to and modulates of the activity of the enzyme calcium-dependent protein serine/threonine phosphatase.

Identifier: GO:0008597
Parent terms: is a protein phosphatase regulator activity
Aspect: molecular function
Evidence codes: IBA biological aspect of ancestor; ISS sequence or structural similarity

Genes annotated directly (4):
- CanB (Calcineurin B): enables, IBA; ISS PMID:1331060
- CanB2 (Calcineurin B2): enables, IBA; ISS PMID:8921860
- CG3626 (uncharacterized protein): enables, ISS
- sra (sarah): enables, ISS; IBA
